GO term: iodide transmembrane transport
Species: Gallus gallus
Database: Gene Ontology annotations
Description: The process in which iodide is transported across a membrane.
Identifier: GO:1904200
Parent terms: is a iodide transport; is a monoatomic anion transmembrane transport
Aspect: biological process
Evidence codes: IBA biological aspect of ancestor; IEA electronic annotation

Genes annotated directly (2):
- SLC5A5 (solute carrier family 5 member 5): involved in, IBA; IEA
- SLC5A6 (solute carrier family 5 member 6): involved in, IEA
